Disease: Alloxan Diabetes
Species: Homo sapiens
Database: DisGeNET, all sources
UMLS: C0002152
Class: Experimental Model of Disease

Score 0.3 or more (108):
TP53, ACOX1, ADRA1A, ADRB3, AGT, FAS, STS, ATF3, ATP2A2, ATP2A3, BAX, BCL2, BCL2L1, BDKRB1, CASP3, CAT, CAV1, CAV3, CD68, CHRM2, CPT1A, CPT1B, CYBA, CYBB, CYP1A1,
ACE, NQO1, EDN1, ESRRA, ACSL1, FOXO3, GCK, GPD2, GPX1, GSR, HK1, HMOX1, HSD11B1, IAPP, ICAM1, ID1, IFNG, IGF1, IL1B, IL6, INSR, PDX1, IRS1, KCNJ11, LEP,
LEPR, MAP3K5, MFGE8, MMP2, MMP9, MPO, MT-CO2, MT-ND1, NEUROD1, NKX6-1, NOS2, NOS3, SERPINE1, PAX6, PCK1, PCSK2, PDK4, PFKM, PKLR, PPARA, PPARG, PRKCA, PRKCD, PRKCE, PTGS2,
RELA, REN, S100A6, CCL20, CX3CL1, SLC2A2, SLC2A4, SLC9A1, SLC9A3, SNAP25, SOD1, SOD2, SREBF1, TGFB1, TIMP1, TIMP2, TNF, TNFRSF1A, UCP2, VEGFA, YWHAH, AOC3, IRS2, S1PR4, AIFM1,
S1PR2, PPARGC1A, SIRT1, FGF21, S1PR5, GPAM, ACOT1, NCF1

Score 0.1 to 0.3 (4):
- CYP2B6 (cytochrome P450 family 2 subfamily B member 6)
- CYP3A5 (cytochrome P450 family 3 subfamily A member 5)
- CYP4A11 (cytochrome P450 family 4 subfamily A member 11)
- PC (pyruvate carboxylase)
